GO term: regulation of glutamate uptake involved in transmission of nerve impulse
Species: Mus musculus
Database: Gene Ontology annotations
Description: Any process that modulates the frequency, rate or extent of the directed movement of L-glutamate into a neuron or glial cell.
Identifier: GO:0051946
Synonyms: regulation of glutamate reuptake; regulation of glutamate uptake involved in conduction of nerve impulse; regulation of L-glutamate reuptake; regulation of L-glutamate uptake during transmission of nerve impulse
Parent terms: is a regulation of L-glutamate import across plasma membrane; is a regulation of neurotransmitter uptake
Regulates: regulates glutamate reuptake
Child terms with annotated genes: positive regulation of glutamate uptake involved in transmission of nerve impulse (2)
Aspect: biological process
Evidence codes: IMP mutant phenotype

Genes annotated directly (1):
- Per2 (period circadian clock 2): involved in, IMP PMID:16595674

Further genes annotated to more specific terms (2):
Itgb1, Slc17a8
